Organism: Homo sapiens
Source: GenCC gene-disease validity submissions

Genes (1):
- KLHDC8B (kelch domain containing 8B): limited (autosomal dominant, Ambry Genetics); limited (unknown, Labcorp Genetics (formerly Invitae)) PMID:19706467

Disease: classic Hodgkin lymphoma
Identifier: MONDO:0009348
